LINC01153
Homo sapiens, Enrichr library lncHUB lncRNA Co-Expression

Set type: genes whose expression correlates most with the named gene across public RNA-seq samples
Resource: https://amp.pharm.mssm.edu/lnchub/

Genes (100):
CCDC192, LRTM3, SMIM36, FGFR2, OR4D5, CBLL2, SNX3, TREM2, UBE2D4, OR10W1, STIM2, OR4D11, WTAP, C20orf173, DENND2A, ZCCHC13, LDHAL6A, OR52B2, OR1N2, CLEC19A, OR6C75, OR4D9, OR52A1, KLHDC8A, ADAM30,
TAS2R39, OR8H2, FOXG1, TERB1, CNN3, DMRTA2, TMPRSS12, CCDC182, ACRV1, PLAAT1, SLC6A9, CATSPER4, IQCJ-SCHIP1, OR2T34, OR2M7, CHI3L2, OR6S1, EPCIP, CHI3L1, OR1A1, OR12D3, SLC36A3, OR10G3, SPATA6, OR1A2,
OR9Q2, DEFB116, SCHIP1, CNR1, EXD1, MGAT4D, OR4C5, OR5BS1, KRTAP4-16, DBX2, PSRC1, OR2B3, OR4K5, POU3F2, ANKRD34A, OR2F2, OR9Q1, OR2Z1, SEPTIN7, OR1K1, OR2T27, TUBB2B, AVIL, STRIP1, GDF1,
CCT8L2, GSTT4, OR5C1, TUBA1A, GARIN3, OR6Y1, ADORA3, ENOPH1, FAM181A, PRAMEF18, OR10J5, TEX26, GAP43, TPST1, OR51V1, ZIM3, PTN, OR6Q1, SCRG1, TMPO, SOD2, OR5AC2, OR6C65, TMIGD3, KRTAP27-1
